Organism: Drosophila melanogaster
Source: TFLink, small- and large-scale evidence

Targets (1):
- ftz-f1 (ftz transcription factor 1)

Transcription factor: Hr3 (Hormone receptor 3)
